Organism: Homo sapiens
Source: Enrichr library ClinVar 2025
Set type: genes associated with a disease
Resource: https://www.ncbi.nlm.nih.gov/clinvar/

Genes (25):
LDB3 ACTN2 EYA4 ALPK3 TTR TAFAZZIN DTNA TNNT2 MYH6 CTNNA3 DSPP MYBPC3 RBM20 FHL2 HCN4 MYH7 ACTC1 TPM1 PRDM16 CBL MYPN TCAP TMEM43 SCN5A JPH2

Set: LEFT VENTRICULAR NONCOMPACTION CARDIOMYOPATHY
